# RELB (human)

Organism: Homo sapiens
Source: Enrichr library TRANSFAC and JASPAR PWMs
Set type: genes with a predicted binding motif of a transcription factor near the promoter
Resource: http://jaspar.genereg.net/html/DOWNLOAD/

Genes (1468):
SEPTIN9, ABAT, ABCA5, ABCA7, ABCC11, ABHD17B, ABI1, ACAD10, ACADVL, ACAN, ACKR1, ACKR3, ACKR5, ACO1, ACSS2, ACTL8, ACTN1, ACTN2, ACTN3, ACVR1C, ACY3, ADA2, ADAM23, ADAMTS4, ADAMTS5,
ADAMTS9, ADARB2, ADCY7, ADGRA3, ADGRE1, ADGRF5, ADM5, ADORA3, ADSL, AGAP1, AGAP2, AGAP4, AGAP6, AGAP9, AGBL2, AGBL5, AGPAT1, AGPAT2, AIM2, AJUBA, AK2, AKAP19, ALDH1L1, ALDH3A1, ALDH4A1,
ALG13, ALKBH6, ALMS1, ALOX15B, ALPK2, ALS2CL, ALX4, AMELX, AMPD3, ANAPC7, ANGPT4, ANK3, ANKMY1, ANKRD13A, ANKRD33B, ANKRD9, ANO6, ANO9, ANXA6, ANXA8, AP4E1, AP4S1, APAF1, APBB2, APCDD1L,
APLF, APOC2, APRT, AQP4, ARHGAP20, ARHGAP22, ARHGAP40, ARHGEF2, ARHGEF33, ARHGEF40, ARL10, ARL16, ARL4A, ARL6IP1, ARL6IP5, ARL8A, ARMC5, ARPC1A, ARPC2, ARRDC2, ARSL, ASRGL1, ASTN2, ASXL3, ATF3,
ATM, ATOX1, ATP1A3, ATP1B1, ATP2A2, ATP2B2, ATP2C1, ATP5F1E, ATP5IF1, ATP5ME, ATP6AP1, ATP6AP2, ATP6V0A1, ATP6V0D1, ATP6V1C1, ATP6V1E2, ATRAID, ATRX, AVPR2, B2M, B3GALT5, B3GALT6, B3GAT2, B3GAT3, BAG1,
BAHD1, BAIAP3, BANP, BATF, BBC3, BBX, BCAT2, BCL2L14, BCL3, BCOR, BDNF, BEGAIN, BICD2, BICDL2, BICRAL, BIN3, BIRC2, BIRC3, BIRC8, BKGD, BMP2K, BMP4, BRD2, BRSK2, BSND,
BTBD1, BTBD19, C11orf65, C14ORF184, C17orf107, C1D, C1ORF15-NBL1, C1orf198, C1orf35, C1orf94, C1QBP, C1QTNF3, C1S, C2CD2L, C2CD4C, C5orf24, C6orf62, CABP5, CACHD1, CACNA1C, CACNB4, CACNG1, CACNG8, CACUL1, CAMK2B,
CAMK2G, CAMTA1, CAPN3, CARHSP1, CARM1, CASP4, CASQ1, CAVIN3, CBLN3, CC2D2A, CCDC120, CCDC124, CCDC136, CCDC14, CCDC190, CCDC28A, CCDC28B, CCDC47, CCDC57, CCDC78, CCDC88B, CCL18, CCL19, CCL25, CCND3,
CCNF, CCNL1, CCP110, CCR10, CCR8, CD22, CD300A, CD36, CD63, CD68, CD69, CD86, CDC20, CDC20B, CDC37, CDH26, CDK16, CDT1, CEBPG, CELA2A, CELSR2, CENATAC, CENPB, CENPBD1P, CENPL,
CEP135, CEP72, CERT1, CFAP141, CFAP251, CFAP46, CFAP52, CFAP68, CFAP77, CFHR1, CFHR2, CFL2, CHID1, CHRFAM7A, CHSY1, CHTOP, CIMAP2, CITED1, CKLF, CKS1B, CLCN1, CLCNKA, CLDN12, CLDN15, CLDN19,
CLDN9, CLDND1, CLEC12B, CLGN, CLHC1, CLIC4, CLIC5, CLNK, CLPS, CLSPN, CLTA, CLTB, CMTM1, CNBD1, CNGA1, CNGB3, CNOT2, CNPY3, CNTNAP1, COG1, COG7, COL11A2, COL13A1, COL15A1, COL22A1,
COL9A3, COLQ, COPS3, COPS7B, COQ6, COQ8B, CORIN, CORO2B, CORO7, CORO7-PAM16, COX5B, COX7A2L, CPNE9, CPSF4, CPZ, CRB3, CRBN, CRCT1, CREB1, CRELD2, CREM, CRHR1, CRIP1, CRIP2, CRIPTO,
CS, CSF2, CSF2RB, CSGALNACT2, CSMD1, CSMD2, CSMD3, CSNK1G2, CTBP1, CTDSP1, CTNND2, CTXN3, CWC15, CWC25, CXCL10, CXCL5, CXCR5, CYB561D2, CYP21A2, CYP27B1, CYP2A13, CYREN, CYSRT1, DAPK1, DARS1,
DCAF7, DCK, DCLRE1A, DCTD, DCTN2, DCUN1D1, DDX10, DDX17, DDX31, DDX60L, DEFA1, DEFA1B, DEFA3, DEPDC1, DEPDC5, DGAT2, DGAT2L6, DGKQ, DGUOK, DHFR, DHH, DHRS7B, DHX34, DIPK1A, DKK3,
DLG3, DLG4, DLGAP1, DLK1, DMAP1, DMRT2, DMWD, DNAH9, DNAJB2, DNAJC28, DNASE2, DOCK1, DOLK, DPYSL2, DRAM1, DRC7, DRP2, DSG4, DUOXA1, DUSP13B, DUSP22, DUSP28, DYNC2I1, DYNLT3, DYNLT4,
EBPL, ECE1, ECI2, EDN2, EFNA5, EGF, EGFL7, EHF, EHMT2, EID2B, EIF2D, EIF3E, ELAPOR1, ELF3, ELFN1, ELN, EMC10, EME1, EMP1, EMSY, ENOPH1, ENOX2, ENPP3, EPB41L2, EPHA6,
ERBB4, ERGIC3, ESCO1, ESF1, ESRRG, ETFB, ETNPPL, ETS2, ETV2, EVI2A, EVI5, FAABTP, FABP1, FABP3, FABP7, FADS6, FAM114A1, FAM124B, FAM149B1, FAM153B, FAM178B, FAM180A, FAM186A, FAM193A, FAM193B,
FAM3D, FAM50A, FAN1, FARSA, FASTKD5, FAT2, FBF1, FBXL22, FBXO15, FBXO39, FCF1, FCGR2A, FDX1, FDXR, FEN1, FERMT2, FES, FGF13, FGF3, FGF4, FGL1, FHL2, FHOD1, FHOD3, FIGLA,
FKBP10, FKBP7, FLT1, FLVCR2, FN1, FN3KRP, FNDC3B, FNDC4, FNDC5, FOXB1, FOXC2, FOXP1, FOXP3, FOXRED1, FRMD3, FRY, FUT4, FUT7, FXYD2, FXYD5, FZD6, FZD7, G6PC1, GABARAPL2, GABRA2,
GABRA5, GABRB2, GABRG1, GABRP, GAGE1, GALNTL6, GALT, GAMT, GANC, GARRE1, GAS6, GATA2, GATA4, GBE1, GBP4, GBP5, GCDH, GCH1, GCKR, GDAP1, GDE1, GDNF, GEMIN8, GET3, GFM1,
GFRA2, GGT5, GGT7, GINM1, GK2, GLRA1, GLRX3, GLT1D1, GLYR1, GMFG, GNAL, GNG3, GORAB, GPAA1, GPAT3, GPATCH4, GPBP1, GPD1L, GPR146, GPR19, GPR68, GPSM1, GPX3, GRAMD2B, GRAMD4,
GREB1, GREM1, GRHL3, GRIK2, GRIN2C, GRK3, GRM6, GSDMA, GSDMD, GSK3B, GSPT1, GSR, GSTK1, GSTM1, GTF2B, GTPBP10, GUCA2B, GYPC, GYS1, GZMH, H1-0, H1-10, H2AJ, H2BC5, H4C13,
HAAO, HACD2, HAND1, HAS3, HAUS1, HAX1, HDAC9, HDHD3, HDLBP, HELB, HEPN1, HERPUD1, HES1, HIVEP2, HLA-B, HLA-DQA2, HLA-DRB5, HMGB2, HNRNPA0, HNRNPA1, HNRNPLL, HORMAD2, HOXB13, HOXC6, HOXC8,
HPS3, HPSE2, HRH4, HS3ST4, HSD11B2, HSD17B6, HSD17B7, HSD3B7, HSPA2, HSPB9, HSPH1, HTR1D, HTR4, HTRA4, HYAL2, HYAL4, IDI1, IFIT1, IFT20, IFTAP, IGFBP1, IGFBP6, IGFL1, IGLL1, IKBIP,
IL18, IL36B, IL36RN, IL40, IL5RA, IL9, IMMP2L, IMPDH2, INCA1, INHBB, INO80C, INPP5D, INTS14, IPCEF1, IPO11, IPO9, IQGAP2, IQSEC1, IRAG1, IRAK1, IRAK3, IRF1, IRF2, IRF3, IRF5,
IRX3, ISL2, ISY1, ISYNA1, ITFG1, ITGA5, ITGAE, ITIH1, ITPK1, ITPKA, ITPKC, ITPR1, ITSN2, JAK1, JCHAIN, JMJD6, KBTBD8, KCNB1, KCNK6, KCNMA1, KCNN1, KCNN3, KCNT1, KCTD11, KIAA1614,
KICS2, KIF22, KIF5A, KIFC1, KIRREL1, KL, KLC1, KLHL31, KLK3, KMT2E, KPNA2, KRABD3, KREMEN2, KRT1, KRT12, KRT74, KRTAP10-6, KRTAP10-8, KRTAP5-1, KRTAP5-10, KRTAP9-3, KY, LCE1B, LCE3D, LCTL,
LDHAL6B, LENG1, LETM1, LGALS12, LILRA1, LILRB1, LILRB2, LINC02694, LLGL1, LOC100132146, LOC100132288, LOC390940, LOC441617, LOX, LPCAT2, LPCAT4, LRFN2, LRFN5, LRG1, LRPPRC, LRRC1, LRRC20, LRRC47, LRRC52, LRRC73,
LRRC8C, LRRN2, LRRTM4, LRTM1, LSR, LTF, LZIC, MAB21L1, MAD2L2, MAFA, MAFG, MAFIP, MAGEA11, MAGEA4, MAGEB1, MAGT1, MAIP1, MAMDC2, MAML2, MAN2B1, MANEAL, MAP2K3, MAP2K7, MAP3K11, MAP7,
MAPDA, MAPK10, MAPKAPK2, MBD3, MBNL3, MBOAT4, MBOAT7, MBP, MCMBP, MDN1, ME3, MEAF6, MED6, MEGF10, MEGF8, MEPE, METTL25B, MFAP2, MGAT5B, MGST2, MICAL2, MICALL2, MICOS10, MICU1, MIDEAS,
MISP, MKNK2, MLC1, MMAB, MMD2, MMP2, MMP25, MMP9, MNT, MOBP, MOK, MPDU1, MPV17L2, MR1, MRPL44, MRPL47, MRPS7, MRPS9, MRTO4, MSANTD3, MSL3, MT1F, MT2A, MTARC2, MTOR,
MTRFR, MTSS2, MTX1, MUC7, MXI1, MXRA5, MYADM, MYL5, MYL7, MYO1C, MYO6, MYOF, MYOM3, MYORG, N4BP1, NAA60, NANOG, NANP, NAPA, NAPG, NAT9, NBL1, NCAPH, NDN, NDUFA6,
NDUFAF2, NDUFS2, NEBL, NEIL2, NEK1, NEK6, NELFCD, NELL2, NEMP2, NEO1, NFAT5, NFIX, NFKB2, NFKBIA, NFKBIB, NFXL1, NHERF2, NHERF4, NHP2, NHSL3, NIPSNAP2, NKX2-1, NLRC5, NLRP2, NLRP9,
NME5, NME6, NMNAT1, NMT1, NMT2, NOD2, NOP2, NOVA2, NOX4, NOXO1, NOXRED1, NPPB, NPRL3, NR1I3, NRARP, NRSN2, NRXN2, NSG1, NTHL1, NTN4, NUDT16L1, NUMBL, NUP62, NUP98, NUTM1,
NXF5, OBI1, OCM, OCRL, ODF1, ODF2, OIP5, OLFM4, OLFML3, OPTN, OR2L13, OR3A2, OR52D1, ORC4, OSBPL1A, OSER1, OSMR, OSR2, OTUD4, OTULINL, OVGP1, OVOL2, P2RX6, P2RY6, PACSIN1,
PADI3, PALMD, PAPOLA, PAPPA2, PAQR3, PAQR7, PARP9, PATJ, PAX6, PBX2, PCCA, PCDH11X, PCDH19, PCDHGA2, PCMTD2, PCNX4, PDCD4, PDE8A, PDIA4, PDIA6, PDLIM7, PDPN, PDYN, PDZD11, PDZK1IP1,
PEA15, PEF1, PES1, PGAP6, PGLYRP2, PGPEP1, PGS1, PHF23, PHOSPHO1, PI3, PI4KA, PIANP, PIBF1, PID1, PIGK, PIGX, PIK3CD, PIP4P1, PJVK, PKN2, PKP2, PLA2G12B, PLA2G2F, PLCB2, PLCG2,
PLEKHA3, PLEKHG4, PLET1, PLG, PLGLB1, PLGLB2, PLIN1, PLIN2, PLPPR5, PMF1, PMP22, PNMA8A, PNP, PNPLA6, PODXL, POLR1C, POLR2A, POLR2J, POLRMT, POMK, POPDC2, POTEG, POU3F1, PPCDC, PPFIA1,
PPIL6, PPP1R14C, PPP2R2C, PPP2R5A, PPP5C, PQBP1, PRDM10, PRDM15, PRDM16, PRDM8, PRKAB1, PRKACA, PRKAG1, PRKCZ, PRKG1, PRKRA, PRMT1, PRMT2IP, PRPF6, PRR13, PRR5, PRRT2, PRRX2, PRSS35, PSEN2,
PSMD4, PSMD6, PSME2, PSORS1C1, PTBP3, PTCHD1, PTCHD4, PTEN, PTGDR, PTGIR, PTGIS, PTGR2, PTMA, PTP4A2, PTPDC1, PTPN3, PTX3, PUS7L, PWP1, PXN, PXT1, PXYLP1, QARS, QKI, QRICH1,
QTRT1, RAB15, RAB18, RAB39B, RAD51, RADIL, RAF1, RALGPS2, RARG, RARS1, RASSF5, RASSF9, RBBP4, RBFOX1, RBFOX3, RBL1, RBM11, RBP1, RBPJ, RC3H2, RCC1L, RDH16, REL, RELB, REST,
RETREG2, RFC2, RFPL1, RFX4, RGMA, RHBDL2, RHCG, RHEX, RHOF, RHPN2, RIMS2, RIN2, RIPK2, RIPOR3, RNASEH2C, RNF122, RNF207, RNF212, RNF213, RNF31, ROBO1, ROBO4, ROR2, RORB, RORC,
RPL36, RPL36A, RPL8, RPP25L, RPRD1B, RPS13, RPS28, RRAD, RRAS, RSPH9, RSPO1, RSPRY1, RSRP1, RTL3, RUNDC3B, RUSC1, RUVBL2, S100A1, S100A10, S1PR1, S1PR3, SACK1D, SACK1F, SAGE1, SAMSN1,
SAPCD1, SARAF, SAXO5, SAXO6, SCAF1, SCGB3A2, SCGN, SCLT1, SCN4B, SCN5A, SCNN1A, SCRIB, SCRN1, SCRT1, SDR42E1, SEC13, SEC14L5, SEC22C, SELE, SEM1, SEMA4A, SENP2, SERP2, SERPINE2, SERPINE3,
SERPINI1, SF3A3, SF3B1, SFTA2, SFXN1, SFXN3, SGCD, SGSH, SH2B3, SH3BP5L, SH3PXD2A, SHC1, SHC3, SHF, SHH, SHISA9, SIMC1, SIPA1L3, SIRAL1, SIRT2, SKIL, SLC10A6, SLC12A4, SLC13A3, SLC17A5,
SLC1A3, SLC1A5, SLC20A1, SLC25A13, SLC25A21, SLC25A31, SLC26A6, SLC2A10, SLC35A2, SLC37A4, SLC41A3, SLC4A3, SLC66A1LP, SLC66A3, SLC6A12, SLC6A15, SLC9A4, SLC9A5, SLIRP-OT1, SLX4, SMARCD3, SMG7, SMOC2, SNAP23, SNAPC2,
SNAPC4, SNTB1, SNX1, SNX31, SOHLH1, SORL1, SOX13, SOX21, SP100, SP110, SP2, SPAG4, SPATA19, SPATA31A3, SPATA31A5, SPATA31A6, SPATA31A7, SPATA8, SPECC1, SPECC1L, SPIN4, SPINK7, SPIRE1, SPMIP10, SPNS2,
SPPL2A, SPRR1B, SPRR4, SPRY1, SPSB1, SRD5A2, SRF, SRGAP1, SRSF12, SSBP3, SSTR4, ST6GAL2, ST6GALNAC6, ST7, ST8SIA4, STAP2, STARD10, STARD3, STAT1, STAT6, STATH, STEAP3, STK40, STOX1, STPG4,
STRADA, STXBP3, STXBP5, STXBP6, SUCLG1, SULT1A4, SULT2B1, SUMF2, SUN5, SUPT16H, SUPV3L1, SYBU, SYCE2, SYCP1, SYK, SYNPO, SYT1, SYT2, SYT8, TACC2, TAF1L, TAGLN2, TALDO1, TAPBPL, TAS2R16,
TBATA, TBC1D14, TBC1D25, TBC1D31, TBP, TBX22, TBX4, TBXA2R, TCAP, TCEANC2, TCIRG1, TCN1, TDG, TDRD10, TDRD3, TDRD5, TEDC1, TENM4, TENT4B, TESK2, TEX101, TEX30, TFAP2A, TFDP2, TFPI2,
TH, THAP7, TIMM8A, TINAG, TIPIN, TJP2, TLE6, TLL2, TLN1, TM4SF19, TMBIM6, TMCO4, TMEM100, TMEM106C, TMEM119, TMEM120A, TMEM120B, TMEM134, TMEM14A, TMEM165, TMEM168, TMEM176A, TMEM176B, TMEM201, TMEM217,
TMEM218, TMEM219, TMEM233, TMEM252, TMEM266, TMEM39B, TMEM50A, TMEM54, TMEM88, TMEM91, TMEM94, TMEM95, TMSB10, TNFAIP1, TNFAIP3, TNFRSF14, TNFRSF4, TNFRSF6B, TNFSF18, TNIK, TNK1, TNS2, TOLLIP, TOMM40L, TOMM6,
TOMM7, TOP1MT, TP53INP2, TPM2, TPMT, TPT1, TRAF1, TRAF3, TRAF3IP2, TRAF6, TRIM17, TRIM31, TRIM32, TRIM36, TRIM63, TRIOBP, TRIP13, TRIR, TRNAU1AP, TRNT1, TROAP, TRPA1, TRPV2, TRPV3, TSLP,
TSPAN11, TSPAN15, TSPAN19, TSPAN31, TSPAN32, TSPAN4, TSPO, TSPOAP1, TSSK3, TTC12, TTC32, TTC5, TTLL12, TTLL13, TTPAL, TTR, TUBB6, TUBB8, TUBGCP4, TXLNGY, TXNL4B, TXNRD2, TYK2, TYMSOS, TYW1B,
UBE2E1, UBE2F, UBE2H, UBE2Q1, UBE2V1, UBE2V2, UBE4A, UBLCP1, UHMK1, UHRF1, UNC45B, UNKL, UPF2, UPK3BL1, UQCC1, USHBP1, USP12, USP19, USP24, USP49, UTP14A, UTP18, UTY, VAC14, VANGL2,
VARS2, VAT1L, VAV2, VAX2, VBP1, VCAN, VDAC1, VEGFB, VNN1, VPS11, VPS13D, VPS4A, VPS51, VRK1, VWC2L, WAS, WBP2NL, WDR45, WDR64, WDR7, WDR74, WDR83, WDR86, WFDC10B, WFDC12,
WIPF1, WNK3, WNT10A, WRAP53, WWP1, XAGE2, XAGE3, XAGE5, XBP1, XKR8, YAE1, YARS1, YBEY, YWHAG, YY1AP1, ZAN, ZAP70, ZBED3, ZBTB14, ZBTB5, ZBTB7B, ZBTB8A, ZC3H11D, ZC3H12D, ZC3H4,
ZCCHC14, ZDHHC13, ZDHHC24, ZFP36, ZFP42, ZFYVE28, ZIK1, ZMIZ1, ZMPSTE24, ZMYM1, ZMYM3, ZNF12, ZNF133, ZNF2, ZNF200, ZNF221, ZNF326, ZNF341, ZNF417, ZNF433, ZNF438, ZNF480, ZNF552, ZNF555, ZNF559,
ZNF559-ZNF177, ZNF581, ZNF599, ZNF641, ZNF681, ZNF688, ZNF737, ZNF763, ZNF772, ZNF799, ZNF827, ZNF853, ZNHIT6, ZNRF3, ZNRF4, ZP3, ZPBP2, ZSCAN25
